Organism: Homo sapiens
Source: ChEA3 tissue library, ovary
Content: genes co-expressed with the factor in samples of this tissue

Co-expressed genes (300):
RP11-697E2.12, GPR20, SIX6, BRI3P1, AC112497.1, RP11-496I2.7, RBMXL3, RP11-325L12.3, RP11-670N15.2, NRXN2, TECPR2, RP11-46I1.2, C1QTNF4, C1QL4, MED12, CGB1, FOXD4, RP11-460E7.8, SLC22A12, RP11-644F5.12, FOXP4, CMTM5, LRRC4B, VWFP1, CTB-180A7.8,
HOXD13, NHLRC4, ALX4, AC004840.8, LGI3, AC007389.1, GSTP1P1, TMEM132E, EEF1B2P7, ARX, PCDHA2, RP11-736N17.11, FAM27E2, CD248, KCNC1, AP000593.5, SEMA3G, MYADML2, WNT9A, PCDHB18P, CLCP1, MXRA5Y, RIPPLY1, ADRA1D, RP11-1212A22.1,
RP11-496I2.4, MATN4, RPTOR, NAA60, WDR24, ZNF786, FLRT1, GM2AP1, VAX2, LLGL1, LRRTM1, DNAAF5, PCGF2, GPRC5B, GLIS2, CCDC71, FOXD4L1, GARS1P1, CACNG5, ZNF618, ZBTB45P1, ESPNL, RTN4R, H4C10P, RPL36P18,
AP002884.2, SCN5A, ZNF703, ROR2, TELO2, MGRN1, VASN, TBL2, RAX2, MAFIP, CENPVL3, SEPTIN5, INTS1, NRTN, MTCO2P8, TPBGL, TSC2, ZBTB12, TSSK2, PCDH8, RP11-671M22.4, TTYH2, TNRC18, RP13-395E19.2, ALK,
WDR6, DVL3, ATP2B3, ARMC5, RP11-49P4.7, NOTCH3, RP11-552E4.5, TTYH3, BTBD17, GPR135, CASKIN1, RPL5P7, ADAMTS10, ARHGEF17, NTN3, ZNF648, MAPK8IP3, RP11-747H12.4, PCDHA1, TCEA2, HLA-DPA2, CCDC78, TRIL, B4GALNT4, OTUD7A,
POM121B, LRPAP1, MCCD1P2, RP11-231C14.6, ZSCAN25, CREBBP, SPSB3, DIO3, TCF3, PRRT4, CHTF18, LYPLA1P2, ACTR3BP6, ASB12, PKD1P1, RP11-505K1.1, LHX1, SSPOP, PDZD4, ZNF212, RP11-834C11.12, AC009336.19, ZNF598, PAX2, PCDHA7,
POLR2A, RP11-293B20.2, XAB2, SCARF2, FOXO3B, KRABD3, KCND3, MLST8, SPATA25, ZNF425, RCOR2, PRKACG, MAG, TCF7L1, KCNF1, CRIPAK, AC009014.3, IRF2BPL, CHRNG, PTPN23, CHRNA1, RP11-512F24.1, P3H3, KRTAP5-6, WDR86,
CRB2, GRK1, MICOS10P4, PHC1P1, E4F1, HS6ST1P1, VPS37D, DUX4L32, FAM181A, DTX1, KCNH2, PKD1P6, ZIC4, RP11-812E19.14, CLIP3, PRKAR1B, SNHG33, AC130709.1, CYP26B1, KCP, WDR25, LDB1, NTHL1, NACAD, AL034550.1,
GRM4, AC010975.2, KCNJ12, SLIT1, TSPAN32, NALF2, PTCH1, TLE3, FZD2, MEX3A, VWF, HCFC1, RPL12P45, GAS1, FAM171A2, CRAMP1, ZNF282, SNX18P25, ISYNA1, FUS, EFEMP2, FGFR1, RUSF1, TLE5, ZNF205,
CSPG4P10, GPSM1, VN1R25P, HNRNPA3, CRHR2, ACP4, RAB3IL1, DPYSL4, TMEM39B, TBL3, CTB-14A14.2, AXIN1, PNMA8B, LMTK1, ALKBH4, NOTCH1, EBLN1, PDK2, SLC7A8, TGFB3, CPNE6, GPR50, CSPG4P11, ASPNAT, NEURL4,
RP11-1E11.1, ADGRB2, OAF, DNPH1, RAB11B, GPBAR1, PDIA4, ACACB, HNRNPA1P9, CTNNA2, SYNGR4, RNF26, TRIM46, CPXM1, SH2D6, GDF5, PIGQ, FAM43A, CIZ1, EHMT2, DIPK1B, TMEM108, DUSP9, FGF17, DNASE1L2,
RP11-293B7.1, RP11-335E8.1, AC009133.22, ST8SIA2, GLYR1, SIAH3, SLC13A4, RNF157, RPS2P28, GPR162, AC012358.4, SERPINH1P1, CCDC188, SNX21, SF3A3P2, H3-4, PSTK, BCAN, AP000344.4, CD276, SLC60A1, CCNF, MXRA8, MIB2, ERF

Transcription factor: GLI2 (GLI family zinc finger 2)
